riboside
Homo sapiens, Harmonizome dataset GeneRIF Biological Term Annotations

Set type: biological term
Association: gene-biological term associations from literature-supported statements describing functions of genes
Measurement: association by literature curation

Genes (8):
CCL8, PPARGC1A, PRKAB1, SLC28A2, SLC29A1, TNF, TNFSF10, TYMP
